TISSUES Text-mining Tissue Protein Expression Evidence Scores
Organism: Homo sapiens
Source: Harmonizome
gene-tissue co-occurrence scores from text-mining biomedical abstracts

peptonephridium: GLUL
  Organs opening into the buccal cavity of pharynx (supposedly modified nephridia) of invertebrates. (BRENDA Tissue and Enzyme Source Ontology, BTO_0004280)
archegonium: SGSM3, BAIAP2, AXIN2, DNTT, EGFR, ACE
  The structure on the pteridophyte prothallus that produces the sessile female gametes. (BRENDA Tissue and Enzyme Source Ontology, BTO_0003375)
osphradium: MARCHF7, NPS, GNRH1
  The osphradium is the olfactory organ in certain molluscs, linked with the respiration organ. The main function of this is to test incoming water for silt and other possible food particles. It is used by all members of the Genus Conus. (BRENDA Tissue and Enzyme Source Ontology, BTO_0004995)
paramyeloblast: ACP3
  Myeloblast: a large mononuclear nongranular bone-marrow cell; especially: one that is a precursor of a myelocyte. (BRENDA Tissue and Enzyme Source Ontology, BTO_0000995)
vestimentum: FUCA1, GYPE
  The vestimentum is a muscle that the tubeworm uses to position itself in the tube. It is sequestered within the Riftia tube. (BRENDA Tissue and Enzyme Source Ontology, BTO_0002492)
myenteron: CARTPT, RET, GDNF, HSPA4
  The muscular coat of the intestine. (BRENDA Tissue and Enzyme Source Ontology, BTO_0002508)
eleocyte: MGAT4C, TG
  (Annelida) Free fatty globules, yellow or transparent, inodorous or evil-smelling, in the coelom; emitted by the dorsal pores when the worm is irritated. (BRENDA Tissue and Enzyme Source Ontology, BTO_0002857)
fiddlehead: COASY, ADH5, CD9, PLA2G1B
  The coiled young frond of any of various ferns, some of which are considered a delicacy when cooked. (BRENDA Tissue and Enzyme Source Ontology, BTO_0000462)
proboscis: HOXA5
  1: The trunk of an elephant; also: any long flexible snout. 2: Any of various elongated or extensible tubular processes as the sucking organ of a butterfly of the oral region of an invertebrate. (BRENDA Tissue and Enzyme Source Ontology, BTO_0001117)
chela: STRADA
  A pincerlike claw of a crustacean or arachnid, such as a lobster, crab, or scorpion. (BRENDA Tissue and Enzyme Source Ontology, BTO_0002772)
phelloderm: PTDSS1, FDFT1, FGD1, HMGCR
  Tissue containing parenchyma like cells, in the bark of tree roots and shoots. Produced by cell division in the phellogen. (BRENDA Tissue and Enzyme Source Ontology, BTO_0003380)
pro-5 cell: S100A6, KRT5
  Cricetulus griseus (Chinese hamster) ovary cell line from a female. This line is a derivative of the original CHO cell line and is the parental line for several glycosylation mutants. (BRENDA Tissue and Enzyme Source Ontology, BTO_0002176)
inferior cervical ganglion: ATP6V1F, GAL, NPPA
  An inconstant ganglion formed in place of the usual cervicothoracic ganglion by fusion of the lower two cervical ganglia in instances where the first thoracic ganglion remains separate. (BRENDA Tissue and Enzyme Source Ontology, BTO_0000240)
vertebral ganglion: ATP6V1F
  Any of a group of sympathetic ganglia which form two chains extending from the base of the skull to the coccyx along the sides of the spinal column. (BRENDA Tissue and Enzyme Source Ontology, BTO_0001835)
pilocytic astrocytoma cell: IQGAP1, CRK, SCARB2, CD36, SCARB1, ICAM1
  An astrocytoma resembling the fibrillary type but with its fibrils arranged in parallel rows; its grade of malignancy is low. The most common kind is the cerebellar juvenile pilocytic astrocytoma. In adults the pilocytic type is usually found in the cerebrum. (BRENDA Tissue and Enzyme Source Ontology, BTO_0002378)
rous sarcoma cell: SMUG1
  A cell type of avian sarcoma transmitted by a retrovirus; it metastasizes freely and is sometimes highly lethal. Experimental inoculation into other fowls produces similar growths. This was the first sarcoma known to be caused by a virus. (BRENDA Tissue and Enzyme Source Ontology, BTO_0001212)
right colon mucosa: ACAT1
stem cortex: ATP11A, ATP12A, ATP4A, GUSB, DNAH8
  The outermost rows of cells in a cross section of the stem. (BRENDA Tissue and Enzyme Source Ontology, BTO_0002327)
endometrioid carcinoma cell: CYP2R1, CYP24A1, RCVRN, HSPA8
  Ovarian carcinoma cell which resembles typical carcinoma of the endometrium and may be seen with a synchronous endometrial carcinoma. When they appear together, both tend to be of low stage. (BRENDA Tissue and Enzyme Source Ontology, BTO_0000194)
ingluvial ganglion: PPY, NPS
  (Arthropoda: Insecta) Paired ganglion of the stomodeal nervous system at the posterior end of the foregut. The ingluvial ganglion, a major component of the stomatogastric nervous system, is known to innervate the foregut and anterior midgut. (BRENDA Tissue and Enzyme Source Ontology, BTO_0002880)
alpha-tc1.6 cell: PCSK2, PAX4, GCG
  Clonal mouse pancreatic alpha-cell line. (BRENDA Tissue and Enzyme Source Ontology, BTO_0002982)
genital primordium: SP8, AMH, FGF8, TPM1, ACHE
ileal carcinoid cell: SCG5, CHGB, TGFB2, CHGA, TGFB1
genital pore: USP9X, CDK2, PRIMA1, NOTCH1, NPS
  A small opening on the side of the head in some gastropods through which the penis is protruded. (BRENDA Tissue and Enzyme Source Ontology, BTO_0004684)
solid substrate culture: IFNB1, PRODH, CRYZ
  Cell culture on a solid material. (BRENDA Tissue and Enzyme Source Ontology, BTO_0002294)
plant ovary: F9
  The enlarged rounded usually basal portion of the pistil or gynoecium of an angiospermous plant that bears the ovules and consists of one or more carpels. (BRENDA Tissue and Enzyme Source Ontology, BTO_0000750)
colleterial gland: HSBP1, AANAT, PPIA
  A gland in female insects that secretes a cement by which the eggs are glued together or attached to an external object. (BRENDA Tissue and Enzyme Source Ontology, BTO_0002370)
testis sheath: ACE, INS
serous cystadenocarcinoma cell: LCK, EGFR
  Cystadenocarcinomas develop frequently in the ovaries, where pseudomucinous and serous types are recognised. (BRENDA Tissue and Enzyme Source Ontology, BTO_0004511)
b16f10-nex2 cell: CTSS, CTSB
  B16F10-Nex2 is a subline from B16F10 murine melanoma , isolated at the Experimental Oncology Unit (UNONEX). It is characterized by low immunogenicity and moderate virulence. (BRENDA Tissue and Enzyme Source Ontology, BTO_0003424)
